Relations of Homo sapiens CTAG1B in curated interaction databases, through Pathway Commons

CTAG1B interacts with ACTN3 (IntAct/BioGRID) [PMID 32296183]; AIRIM (IntAct/BioGRID) [PMID 32296183]; ALOX15B (IntAct/BioGRID) [PMID 32296183]; ARHGEF28 (IntAct/BioGRID) [PMID 32296183]; ARHGEF5 (BioGRID) [PMID 33961781]; ATF2 (BIND) [PMID 15546613]; ATP1A4 (IntAct/BioGRID) [PMID 32296183]; BAG6 (IntAct/BioGRID) [PMID 32296183]; BEX1 (IntAct/BioGRID) [PMID 32296183]; BEX2 (IntAct/BioGRID) [PMID 32296183]; BLK (BioGRID) [PMID 33961781]; BMF (IntAct/BioGRID) [PMID 32296183]; BORCS8 (IntAct/BioGRID) [PMID 32296183]; C14orf119 (IntAct/BioGRID) [PMID 32296183]; CAMSAP1 (IntAct/BioGRID) [PMID 32296183]; CCDC116 (IntAct/BioGRID) [PMID 32296183]; CCHCR1 (IntAct/BioGRID) [PMID 32296183]; CDC37 (IntAct/BioGRID) [PMID 32296183]; CDKN2AIPNL (IntAct/BioGRID) [PMID 32296183]; CHCHD2 (IntAct/BioGRID) [PMID 32296183]; CSTF2T (IntAct/BioGRID) [PMID 32296183]; CTCF (BIND) [PMID 15669143]; CYTH4 (IntAct/BioGRID) [PMID 32296183]; DDIT4L (IntAct) [PMID 32296183]; DDX19B (BioGRID) [PMID 33961781].
CTAG1B interacts with DESI1 (IntAct/BioGRID) [PMID 32296183]; DPYSL4 (BioGRID) [PMID 33961781]; E2F1 (BIND) [PMID 11799066, 11799067]; E2F2 (BIND) [PMID 11799066]; E2F3 (BIND) [PMID 11799066]; E2F4 (BIND) [PMID 11799066, 11799067, 15525513, 15782160]; EARS2 (BioGRID) [PMID 33961781]; FAM91A1 (BioGRID) [PMID 33961781]; FCHSD2 (IntAct/BioGRID) [PMID 32296183]; FLCN (BioGRID) [PMID 33961781]; FSD2 (IntAct/BioGRID) [PMID 32296183]; GATC (IntAct/BioGRID) [PMID 32296183]; GGT7 (BioGRID) [PMID 33961781]; GMIP (BioGRID) [PMID 33961781]; GNG13 (IntAct/BioGRID) [PMID 32296183]; GPSM3 (IntAct/BioGRID) [PMID 32296183]; GTF2I (IntAct/BioGRID) [PMID 32296183]; GUCD1 (IntAct/BioGRID) [PMID 32296183]; H3-3A (BIND) [PMID 15669143]; H3-3B (BIND) [PMID 15669143]; HCK (IntAct/BioGRID) [PMID 32296183]; HEMK1 (IntAct/BioGRID) [PMID 32296183]; HLA-A (BIND) [PMID 15004033]; HLA-DRB1 (HPRD) [PMID 11782380]; HLA-DRB3 (HPRD) [PMID 11782380].
CTAG1B interacts with HLA-DRB4 (HPRD) [PMID 11782380]; HLA-DRB5 (HPRD) [PMID 11782380]; HMG20A (IntAct) [PMID 32296183]; HNF4A (BIND) [PMID 14988562]; IFT140 (BioGRID) [PMID 33961781]; JUN (BIND) [PMID 15546613]; KIF26A (IntAct/BioGRID) [PMID 32296183]; KLHL38 (IntAct/BioGRID) [PMID 32296183]; LAMTOR1 (IntAct/BioGRID) [PMID 32296183]; LNPEP (IntAct/BioGRID) [PMID 32296183]; LONRF3 (IntAct/BioGRID) [PMID 32296183]; MAGEC1 (IntAct/BioGRID/HPRD) [PMID 17137291]; MAP1S (BioGRID) [PMID 33961781]; MARCHF7 (BioGRID) [PMID 33961781]; MEF2B (BioGRID) [PMID 32296183]; MEIS2 (IntAct/BioGRID) [PMID 32296183]; MGAT5B (BioGRID) [PMID 32296183]; MSGN1 (IntAct/BioGRID) [PMID 32296183]; NAB2 (IntAct/BioGRID) [PMID 32296183]; NCS1 (IntAct/BioGRID) [PMID 32296183]; NTAQ1 (IntAct/BioGRID) [PMID 32296183]; NUP62CL (BioGRID) [PMID 33961781]; P4HA3 (IntAct/BioGRID) [PMID 32296183]; PASK (BioGRID) [PMID 33961781]; PEF1 (IntAct/BioGRID) [PMID 32296183].
CTAG1B interacts with PER1 (BioGRID) [PMID 33961781]; PEX6 (BioGRID) [PMID 33961781]; PIH1D2 (IntAct/BioGRID) [PMID 32296183]; PNPLA2 (BioGRID) [PMID 33961781]; POLM (IntAct/BioGRID) [PMID 32296183]; POLR2A (BIND) [PMID 15899964]; PPOX (BioGRID) [PMID 33961781]; PRSS8 (BioGRID) [PMID 33961781]; PSMB1 (IntAct/BioGRID) [PMID 32296183]; RANBP10 (IntAct/BioGRID) [PMID 32296183]; RBL1 (BIND) [PMID 11799066]; RBL2 (BIND) [PMID 11799066, 15525513]; REX1BD (IntAct/BioGRID) [PMID 32296183]; RPS27A (BioGRID) [PMID 33961781]; RSRC2 (IntAct/BioGRID) [PMID 32296183]; RTN4IP1 (IntAct/BioGRID) [PMID 32296183]; RUSC1 (IntAct/BioGRID) [PMID 32296183]; SBF1 (BioGRID) [PMID 33961781]; SEC14L4 (IntAct/BioGRID) [PMID 32296183]; SEC23IP (BioGRID) [PMID 33961781]; SGTA (IntAct/BioGRID) [PMID 32296183]; SGTB (IntAct/BioGRID) [PMID 32296183]; SIKE1 (IntAct/BioGRID) [PMID 32296183]; SLFN5 (BioGRID) [PMID 33961781]; SMG8 (BioGRID) [PMID 33961781].
CTAG1B interacts with SMG9 (IntAct/BioGRID) [PMID 32296183]; SOHLH1 (IntAct/BioGRID) [PMID 32296183]; SPAG8 (IntAct/BioGRID) [PMID 32296183]; STRA8 (IntAct/BioGRID) [PMID 32296183]; SUOX (IntAct/BioGRID) [PMID 32296183]; TAF1 (BIND) [PMID 15899964]; TBL3 (BioGRID) [PMID 33961781]; TCAF1 (BioGRID) [PMID 33961781]; TCEANC (IntAct/BioGRID) [PMID 32296183]; TEPSIN (IntAct/BioGRID) [PMID 32296183]; THOC1 (IntAct/BioGRID) [PMID 32296183]; TNPO2 (IntAct/BioGRID) [PMID 32296183]; TRIB3 (IntAct/BioGRID) [PMID 32296183]; TRIM32 (BioGRID) [PMID 33961781]; TRIM55 (IntAct/BioGRID) [PMID 31391242]; TRIM63 (IntAct/BioGRID) [PMID 31391242]; TSGA10IP (IntAct/BioGRID) [PMID 32296183]; TUBA1A (BioGRID) [PMID 33961781]; TUBA1C (BioGRID) [PMID 33961781]; TUBB8 (BioGRID) [PMID 33961781]; UBA52 (BioGRID) [PMID 33961781]; UBB (BioGRID) [PMID 33961781]; UBC (BioGRID) [PMID 33961781]; UBE2V1 (IntAct/BioGRID) [PMID 32296183]; UBL5 (IntAct/BioGRID) [PMID 32296183].
CTAG1B interacts with UBQLN1 (IntAct/BioGRID) [PMID 25416956, 32296183]; UBQLN2 (IntAct/BioGRID) [PMID 32296183]; USP20 (BioGRID) [PMID 32296183]; USP34 (BioGRID) [PMID 33961781]; VENTX (IntAct/BioGRID) [PMID 32296183]; WDR59 (BioGRID) [PMID 33961781]; WWOX (IntAct/BioGRID) [PMID 32296183]; ZNFX1 (BioGRID) [PMID 33961781]; ZNG1A (BioGRID) [PMID 33961781].